Organism: Homo sapiens
Source: ChEA3 tissue library, ovary
Content: genes co-expressed with the factor in samples of this tissue

Co-expressed genes (300):
TEKT4P2, EFEMP2, NOTCH3, RP11-512F24.1, ZIC4, CLIP3, ZSCAN25, LRPAP1, ALK, RPTOR, SDK2, TSC2, LCN8, NTN3, INTS1, DSPP, ANKRD20A11P, KCNT1, ACACB, LLGL1, SSPOP, MGRN1, TSPAN32, WDR24, ELOA3P,
LRRTM1, MCF2L, BRD4, SCN5A, VWF, TP53TG5, MATN4, MEX3A, EFS, SNX21, WDR6, ZSWIM4, B4GALNT4, GRIK5, VASN, ATN1, MIB2, FGFRL1, FOXO3B, PKD1P1, TTYH3, ZNF703, RFX1, ZBTB45P1, PFKL,
CSPG4P11, IDUA, COL6A2, XAB2, PDZD4, LCNL1, LRP3, DIPK1B, GAS1, ADGRL1, TCEA2, CACNA2D2, KALRN, DTX2P1, SCARF2, SV2B, RP13-395E19.2, KCNJ12, IGSF9B, LIMS2, HERC2, NTHL1, TNRC18, ARVCF, ARHGEF17,
NELL1, ZIC1, ARMC5, SLC13A4, PKD1P6, GLIS2, WFS1, PTPN23, ROR2, ZNF513, FBN3, FLRT1, ACVR1B, CTD-2192J16.24, ABHD16B, H4C14, RASSF10, GPRC5B, RP11-124L9.1, COL6A1, CRIPAK, OSBPL2, WDR86, SNED1, DNAAF5,
PEX12P1, NRXN3, DIS3L2, FZD10, RP11-1212A22.1, KCND3, HCFC1, ADRA2C, ZBTB12, LRP4, FOXP4, USP17L20, NOTCH1, PLXNB1, ERICH6, UCK1, NRXN2, RHCE, TPPP, H2AC18, FAM43A, ASPNAT, KLHL3, ULK1, SLIT1,
VWCE, FNTB, CICP14, ZNF618, PIGQ, RIPOR3, LRRC4B, EMC10, SYS1, GRIK4, TIMM29, VANGL2, H4C16, LTBP3, OTOG, TRIL, GPR162, SYNGAP1, PGAP3, SLC12A7, AQP12B, ALKBH4, HACL2, DNAJC5, ZNF568,
GTPBP6, ADAMTS7, TMEM108, SV2C, RBMXL3, TRAPPC5, PNMA8B, CTNNA2, LCN10, OBSCN, IRF2BPL, TRIM46, HS6ST1P1, NCOR2, ZNF316, CACNA1B, GOLGA8R, TRIM3, TCF7L1, FZD2, TENM1, PCNX3, FBXL14, CYP26B1, MEGF6,
VWFP1, TNRC6C, SH3TC1, RP11-346C16.2, KIF1A, RP11-295K3.1, DCHS2, SPSB3, ANAPC5, ANP32CP, POGZ, POLR2A, TSPAN9, TSPEAR, MBD5, CROCC, GGTLC2, WIZ, CSPG4P10, MAPK8IP3, CD248, MC1R, HECTD4, CLDN5, AHDC1,
SLC26A1, NAALADL1, CCDC71, UBAP1L, RTN4R, HDAC4, MAMDC4, GPR146, MOB2, CDC5L, TNK2, SETD1B, IGSF8, GATD3, RP11-578F21.2, FAM171A2, SLC35F4, ADAMTS10, PALM3, LOXHD1, DIP2A, KMT2D, ABCA2, CD40, CNTFR,
PLXND1, DNASE1, ZNF628, KCNH2, C1QL4, ABHD8, KDM4B, NBPF11, TNFRSF25, AQP7, PASK, RP5-1100E15.4, GPR17, ADAMTSL2, RP11-697E2.12, BCAN, RP11-492D6.3, ZSWIM1, MEIS1, INF2, CHRNG, FOXD4L1, PRSS44P, MLC1, MATN1,
SPOPL, RP11-262H14.5, AC138969.4, AC012358.4, USP17L2, SCAP, ZMIZ1, LRFN3, GAL3ST3, KCNJ9, RPL36P18, MXRA8, MED12, CTAGE10P, ENGASE, PYY, EHMT1, TMEM175, PCDH8, ATP13A1, PRSS3P1, RBM38, SLC2A10, SLC7A8, TBL2,
CASKIN2, CBY2, NPHP4, SLITRK3, ZNF497, CHTF18, PCDHB6, CTD-2105E13.6, FCGBP, PDGFRB, OR52L2P, PDPK2P, TMC5, PTGER1, LMTK1, RP11-20I23.1, CPXM1, MYO9B, UNC5B, CASKIN1, ADAMTS13, ISYNA1, HERC2P4, LAMA5, ADCY5

Transcription factor: POU6F2 (POU class 6 homeobox 2)
